Set: protein targeting (GO:0006605)
Species: Saccharomyces cerevisiae
Database: YeastEnrichr library GO Biological Process 2018
Set type: genes annotated to a Gene Ontology biological process

Genes (66):
- APM3 (Apm3p)
- APS3 (Aps3p)
- AST1 (Ast1p)
- AST2 (Ast2p)
- ATG4 (cysteine protease ATG4)
- BET2 (Rab geranylgeranyltransferase BET2)
- BET4 (Rab geranylgeranyltransferase BET4)
- BOR1 (Bor1p)
- BSD2 (Bsd2p)
- CCZ1 (Ccz1p)
- CRD1 (cardiolipin synthase)
- ECM10 (Hsp70 family ATPase ECM10)
- ERF2 (palmitoyltransferase ERF2)
- GID10 (Gid10p)
- HSE1 (ESCRT-0 subunit protein HSE1)
- KAP95 (karyopherin beta)
- LOA1 (lysophosphatidic acid acyltransferase LOA1)
- MON1 (guanine nucleotide exchange factor MON1)
- MON2 (Mon2p)
- MSP1 (protein-degrading AAA family ATPase MSP1)
- MVP1 (Mvp1p)
- OM14 (Om14p)
- PEP1 (type I sorting receptor)
- PEX22 (ubiquitin-protein transferase activating protein PEX22)
- PEX6 (AAA family ATPase peroxin 6)
- PFA3 (palmitoyltransferase PFA3)
- PFA4 (palmitoyltransferase PFA4)
- PFA5 (palmitoyltransferase PFA5)
- ROY1 (Roy1p)
- SEC11 (signal peptidase complex catalytic subunit SEC11)
- SEC53 (phosphomannomutase SEC53)
- SNF8 (ESCRT-II subunit protein SNF8)
- SNX4 (Snx4p)
- SPC1 (signal peptidase complex subunit SPC1)
- SPC2 (signal peptidase complex subunit SPC2)
- SPC3 (signal peptidase complex subunit SPC3)
- SPL2 (Spl2p)
- SRN2 (ESCRT-I subunit protein SRN2)
- SRP1 (karyopherin alpha)
- SSA1 (Hsp70 family ATPase SSA1)
- STP22 (ubiquitin-binding ESCRT-I subunit protein STP22)
- SWF1 (palmitoyltransferase SWF1)
- TOM5 (Tom5p)
- VID24 (glucose-induced degradation complex subunit VID24)
- VMA3 (H(+)-transporting V0 sector ATPase subunit c)
- VPS1 (dynamin-like GTPase VPS1)
- VPS13 (membrane morphogenesis protein VPS13)
- VPS15 (ubiquitin-binding serine/threonine protein kinase VPS15)
- VPS16 (tethering complex subunit VPS16)
- VPS21 (Rab family GTPase VPS21)
- VPS25 (ESCRT-II subunit protein VPS25)
- VPS27 (ESCRT-0 subunit protein VPS27)
- VPS28 (ESCRT-I subunit protein VPS28)
- VPS3 (CORVET complex subunit VPS3)
- VPS41 (Vps41p)
- VPS51 (Vps51p)
- VPS62 (Vps62p)
- VPS63 (Vps63p)
- VPS64 (Vps64p)
- VPS68 (Vps68p)
- VPS8 (CORVET complex membrane-binding subunit VPS8)
- VPS9 (guanine nucleotide exchange factor VPS9)
- VTI1 (v-SNARE protein VTI1)
- YDJ1 (type I HSP40 co-chaperone YDJ1)
- YPT52 (Rab family GTPase YPT52)
- YPT53 (Rab family GTPase YPT53)
